Factor: DNMT3L (DNA methyltransferase 3 like)
Species: Homo sapiens
Database: ChIP-Atlas target genes
Method: ChIP-seq peaks within 5 kb of the transcription start site, averaged over public experiments; at most 1,000 genes are listed

Genes ranked by mean peak score (8):
MTRNR2L1, MTRNR2L8, MTRNR2L2, MSH3, DHFR, RGPD2, RGPD1, COL23A1
